# regulation of phagocytosis, engulfment (GO:0060099)

Organism: Caenorhabditis elegans
Source: WormEnrichr library Coexpression Predicted GO Biological Process 2018
Set type: genes predicted for the term from their co-expression with genes already linked to it

Genes (200):
nid-1, tftc-1, gap-2, dys-1, apa-2, unc-68, gex-2, cdc-25.2, daf-8, mab-20, F47G4.4, nurf-1, ptrn-1, F10G7.10, sptf-3, che-3, zoo-1, rrc-1, hmr-1, lat-1, egl-19, slo-1, sax-1, R09E10.5, shn-1,
lin-13, dcp-66, tln-1, sax-3, pat-3, let-526, src-1, klc-2, clr-1, pkn-1, sor-1, ebp-1, coh-1, ajm-1, F14B4.1, atg-2, sup-26, daf-1, apr-1, gck-4, sli-1, cnt-2, dlg-1, dpy-22, epi-1,
let-805, hbl-1, unc-44, unc-53, ver-3, plx-2, jac-1, sax-2, lam-1, ldb-1, xrn-1, ebax-1, C24A8.6, tbc-11, C14B9.2, nsy-1, syg-1, rme-6, ten-1, sur-2, jmjd-3.1, cbp-1, epg-5, cam-1, clec-78,
cst-2, lgl-1, lin-12, cdh-4, vab-1, tub-2, gid-2, fzr-1, epg-7, pry-1, sax-7, grh-1, egl-46, unc-73, fmi-1, sdc-3, dpy-27, col-99, sea-2, unc-70, cls-3, F43B10.1, git-1, hch-1, mep-1,
sec-16A.2, daf-3, sup-37, B0198.3, sma-1, abl-1, uggt-1, dyb-1, elks-1, mrck-1, aat-3, hlb-1, daf-15, ssl-1, deb-1, dre-1, syd-2, ptp-3, pezo-1, vab-19, ama-1, hsp-3, vps-50, mig-10, zag-1,
unc-83, unc-33, syg-2, zfh-2, stau-1, ipla-2, crb-1, daf-19, alg-1, mig-6, dep-1, lrp-2, mtm-3, unc-5, col-76, sam-10, eps-8, lin-59, plx-1, spc-1, nab-1, magi-1, lev-8, otub-2, mig-15,
unc-34, rpm-1, vab-10, let-765, toca-1, wts-1, zfp-1, lin-17, unc-40, taf-1, cdh-3, sma-9, snf-1, dpy-28, ark-1, etr-1, afd-1, hecd-1, chd-3, hgap-2, par-1, cpt-1, tlk-1, vav-1, grdn-1,
cdk-12, sel-2, egl-27, let-413, lrk-1, prp-8, myrf-2, tol-1, dgn-1, madd-2, rbc-1, efn-4, lrch-1, cgef-1, soap-1, wnk-1, set-16, ced-11, ikb-1, gpb-1, blmp-1, lam-2, dhhc-8, ppk-3, unc-51
